microRNA set: norepinephrine biosynthetic process
Species: Homo sapiens
Database: miEAA, miRPathDB GO Biological process mature

microRNAs (1):
hsa-miR-1-3p
